alcohol-related birth defects
Homo sapiens, Alliance of Genome Resources disease annotations

A fetal alcohol spectrum disorder that results in damage to organs, bones, or muscles due to prenatal alcohol exposure.

Identifier: DOID:0050668
Synonyms: alcohol fetopathy; alcohol-related birth defect; ARBD
Parent terms: is a fetal alcohol spectrum disorder
Evidence codes: IAGP association of genotype and phenotype

Associated genes (3):
- ARHGEF10 (Rho guanine nucleotide exchange factor 10): implicated, IAGP PMID:31372216
- RPS6KA1 (ribosomal protein S6 kinase A1): implicated, IAGP PMID:29109170
- ANK3 (ankyrin 3): implicated, IAGP PMID:29109170
